# cytoplasmic vesicle

Organism: Drosophila melanogaster
Source: FlyBase phenotype annotations (phenotypic class, or the anatomical structure affected)

Genes whose perturbation gives this phenotype (5):
- NimB4 (Nimrod B4): NimB4<sk2> (increased number, larval stage) PMID:34370384
- osy (oskyddad): osy<ΔMiM18> (first instar larval stage) PMID:31929524
- Sec5 (Secretory 5): Sec5<E13> (germ-line clone) PMID:15955846
- Svip (small VCP interacting protein): Svip<KO> PMID:33479240
- Ykt6 (YKT6 v-SNARE): Ykt6<C> (decreased number, germline clone, oogenesis) PMID:34856414
